Curated Gene Ontology annotations of one organism
Evidence codes: IDA direct assay; ISS sequence or structural similarity

(2R)-oxo-acid reductase activity (molecular function, GO:0033719)
- Q9R4Y1 (2-oxo-acid reductase): enables, IDA PMID:8026480

4 iron, 4 sulfur cluster binding (molecular function, GO:0051539)
- Q9R4Y1: enables, IDA PMID:8026480

N-methyltransferase activity (molecular function, GO:0008170)
- pvuIIM (Type II methyltransferase M.PvuII): enables, IDA PMID:11405235

glutamine synthetase activity (molecular function, GO:0004356)
- glnA (Glutamine synthetase): enables, ISS

molybdenum ion binding (molecular function, GO:0030151)
- Q9R4Y1: enables, IDA PMID:8026480

molybdopterin cofactor binding (molecular function, GO:0043546)
- Q9R4Y1: enables, IDA PMID:8026480

protein histidine kinase activity (molecular function, GO:0004673)
- ntrB (Sensory histidine kinase/phosphatase NtrB): enables, ISS

site-specific DNA-methyltransferase (cytosine-N4-specific) activity (molecular function, GO:0015667)
- pvuIIM: enables, IDA PMID:11405235

cytoplasm (cellular component, GO:0005737)
- ntrB: located in, ISS
- ntrC (DNA-binding transcriptional regulator NtrC): located in, ISS
- glnA: located in, ISS

plasma membrane (cellular component, GO:0005886)
- Q9R4Y1: located in, IDA PMID:8026480

Organism: Proteus hauseri
